# Parkinson Disease

Organism: Homo sapiens
Source: miEAA, miRWalk Diseases mature

microRNAs (1):
- hsa-miR-433-3p
